Organism: Homo sapiens
Source: Harmonizome dataset GO Biological Process Annotations 2023
Set type: biological process
Association: gene-biological process associations from curated gene annotations
Measurement: association by literature curation

Genes (37):
CDK10, TESK1, RBM14, SEC22B, CEP97, FEZ1, NUPR1, SCFD1, GDI2, TRIM37, CAV3, MPHOSPH9, STYXL1, KAT2A, TMEM39A, KAT2B, PHF23, USP10, CDK5RAP2, SMAD4, KIF24, CCP110, MTM1, NBDY, YAP1,
TCHP, TBC1D30, BRCA1, LIMK2, FEZ2, PINK1, SMCR8, EVI5L, TBC1D7, SAXO6, LRRK2, ODF2L

Gene list: negative regulation of organelle assembly
Any process that stops, prevents or reduces the frequency, rate or extent of organelle assembly. (Gene Ontology, GO_1902116)
Link: http://amigo.geneontology.org/amigo/term/GO_1902116
